Organism: Rattus norvegicus
Source: Rat Genome Database disease ontology annotations
Evidence codes: ISO sequence orthology; ISS sequence or structural similarity

Genes annotated directly (17):
- Agpat2 (1-acylglycerol-3-phosphate O-acyltransferase 2): ISO from ClinVar PMID:14557463 | susceptibility, ISO PMID:11967537
- Bscl2 (BSCL2 lipid droplet biogenesis associated, seipin): ISO PMID:11479539; ISO from CTD PMID:25462787
- Cavin1 (caveolae associated protein 1): ISO from ClinVar PMID:25741868
- Ccl2 (C-C motif chemokine ligand 2): ISO PMID:16697654
- Ephx1 (epoxide hydrolase 1): ISO from ClinVar PMID:25741868
- Ercc1 (ERCC excision repair 1, endonuclease non-catalytic subunit): ISO PMID:24011075
- Fbn1 (fibrillin 1): ISO from ClinVar PMID:21594993
- Insr (insulin receptor): ISO PMID:14722613
- Itpr1 (inositol 1,4,5-trisphosphate receptor, type 1): ISO from ClinVar PMID:10664581
- Kif5b (kinesin family member 5B): ISO from ClinVar
- Lmna (lamin A/C): ISO from ClinVar PMID:10587585; ISO PMID:12524233
- Mtx2 (metaxin 2): ISO from ClinVar
- Parp2 (poly (ADP-ribose) polymerase 2): ISO from CTD PMID:21417348
- Pold1 (DNA polymerase delta 1, catalytic subunit): ISO from CTD PMID:23770608; ISO from ClinVar PMID:25741868
- Pparg (peroxisome proliferator-activated receptor gamma): ISO from ClinVar PMID:10622252; ISO PMID:10622252
- Wrn (WRN RecQ like helicase): ISO from ClinVar PMID:16673358
- Zmpste24 (zinc metallopeptidase STE24): ISO from CTD PMID:12913070; ISO PMID:21828285

Genes annotated directly: ISS from MouseDO (4):
- Atp6v0d1 (ATPase H+ transporting V0 subunit D1)
- Lpin1 (lipin 1)
- Mipep (mitochondrial intermediate peptidase)
- Ebf1 (EBF transcription factor 1)

Further genes annotated to more specific terms (31):
Actl6b, Adipoq, Adra2a, Adrb3, Akt2, Cav1, Ccr2, Cela2a, Cidec, Il18, Kcnj6, Lipe, Lmnb2, Mmp1, Mmp9, Nbas, Notch3, Pcyt1a, Plaat3, Plin1, Pomp, Prim1, Psma3, Psmb10, Psmb4,
Psmb8, Psmb9, Psmg2, Supt7l, Trem2, Tyrobp

Disease: lipodystrophy
A connective tissue disease that is characterized by marked reduction, absence, and/or the redistribution of adipose tissue.
Identifier: DOID:811
Synonyms: lipodystrophies
Parent terms: is a lipid metabolism disorder; is a connective tissue disease; is a Metabolic Skin Diseases
Child terms with annotated genes: proteasome-associated autoinflammatory syndrome (7); complete generalized lipodystrophy (9); partial lipodystrophy (13); mandibuloacral dysplasia type A lipodystrophy (2); mandibuloacral dysplasia type B lipodystrophy (1); lipoatrophic diabetes mellitus (3); Mandibular Hypoplasia, Deafness, Progeroid Features, and Lipodystrophy Syndrome (1); PRIMORDIAL DWARFISM-IMMUNODEFICIENCY-LIPODYSTROPHY SYNDROME (1); Marfan Lipodystrophy Syndrome (1); Keppen-Lubinsky Syndrome (1); Progressive Encephalopathy, with or without Lipodystrophy (1); HIV-Associated Lipodystrophy Syndrome (6); Polycystic Lipomembranous Osteodysplasia with Sclerosing Leukoencephaly (2)
